Organism: Canis lupus familiaris
Source: Gene Ontology annotations
Aspect: biological process
Evidence codes: IEA electronic annotation

Genes annotated directly (1):
- CCR7 (C-C motif chemokine receptor 7): involved in, IEA

GO term: positive regulation of immunological synapse formation
Any process that activates or increases the frequency, rate or extent of immunological synapse formation.
Identifier: GO:2000522
Synonyms: positive regulation of formation of immunological synapse
Parent terms: is a positive regulation of cellular process; is a regulation of immunological synapse formation
Regulates: positively regulates immunological synapse formation
